GO term: alpha1-adrenergic receptor activity
Species: Danio rerio
Database: Gene Ontology annotations
Description: Combining with epinephrine or norepinephrine to initiate a change in cell activity via activation of a G protein, with pharmacological characteristics of alpha1-adrenergic receptors; the activity involves transmitting the signal to the Gq alpha subunit of a heterotrimeric G protein.
Identifier: GO:0004937
Synonyms: alpha1 adrenoceptor
Parent terms: is a alpha-adrenergic receptor activity
Aspect: molecular function
Evidence codes: IBA biological aspect of ancestor; IEA electronic annotation

Genes annotated directly (3):
- adra1d (adrenoceptor alpha 1D): enables, IEA; IBA
- adra1aa (adrenoceptor alpha 1Aa): enables, IBA
- adra1ab (adrenoceptor alpha 1Ab): enables, IBA
